Organism: Rattus norvegicus
Source: DrugCentral

Targets (4):
- Adora2a (adenosine A2a receptor): pKi 5.17; gpcr
- Adora1 (adenosine A1 receptor): pKi 6.15; gpcr
- Adora3 (adenosine A3 receptor): pKi 4.07; gpcr
- Adora2b (adenosine A2B receptor): pKi 5.88; gpcr

Compound: bufylline
